Set: PMC10132153-jciinsight-8-167566-s083.xlsx-Proteins-Down-Unnamed 2
Species: Homo sapiens
Database: Enrichr library Rummagene signatures
Study: PMC10132153
Set type: gene sets mined from supplementary tables of open-access papers
Resource: https://rummagene.com/

Labelled down (46):
RBM33, QPRT, FCGRT, LAMA4, TJAP1, PIP4K2B, SP1, COL18A1, GPHN, GBP2, C1S, APOE, TBC1D23, ALDH2, PDCD4, PUM1, LHFPL2, PCBP3, OXCT1, STX6, FLG2, IRAG1, CDC42EP4, PCMTD1, CAPZB,
FHL1, TRA2A, SELENBP1, DPP4, RHOC, FOSL2, CASP1, GBP3, CEMIP, CPM, IRAG2, ARSA, ALDH4A1, GBP1, AK5, PNKP, NPC1, CD109, GPD2, AARS2, PLBD2
